Enalapril maleate
Homo sapiens, DSigDB

Evidence: approved drug, PubChem bioassay activity

Targets (4):
- ACE (angiotensin I converting enzyme)
- INS (insulin)
- ARRB1 (arrestin beta 1)
- ABCB1 (ATP binding cassette subfamily B member 1)
